Inh L1 Vip Klhdc8B (id:276)
Homo sapiens, Enrichr library HuBMAP ASCT plus B augmented w RNAseq Coexpression

Set type: marker genes of a cell type
Resource: https://hubmapconsortium.github.io/ccf-asct-reporter/

Genes (99):
- ABCA8 (ATP binding cassette subfamily A member 8)
- ABI3BP (ABI family member 3 binding protein)
- ADAMTS5 (ADAM metallopeptidase with thrombospondin type 1 motif 5)
- ADAMTSL1 (ADAMTS like 1)
- ADGRL4 (adhesion G protein-coupled receptor L4)
- ASPN (asporin)
- AXL (AXL receptor tyrosine kinase)
- BGN (biglycan)
- BICC1 (BicC family RNA binding protein 1)
- BMPER (BMP binding endothelial regulator)
- BNC2 (basonuclin zinc finger protein 2)
- CACNA2D1 (calcium voltage-gated channel auxiliary subunit alpha2delta 1)
- CCDC80 (coiled-coil domain containing 80)
- CDH11 (cadherin 11)
- CDH13 (cadherin 13)
- CDR1 (cerebellar degeneration related 1)
- CLDN11 (claudin 11)
- CLMP (CXADR like cell adhesion molecule)
- CNRIP1 (cannabinoid receptor interacting protein 1)
- COL12A1 (collagen type XII alpha 1 chain)
- COL1A2 (collagen type I alpha 2 chain)
- COL6A3 (collagen type VI alpha 3 chain)
- COL8A1 (collagen type VIII alpha 1 chain)
- COX7A1 (cytochrome c oxidase subunit 7A1)
- CRYAB (crystallin alpha B)
- CYBRD1 (cytochrome b reductase 1)
- DAB2 (DAB adaptor protein 2)
- DCN (decorin)
- DIO2 (iodothyronine deiodinase 2)
- DLC1 (DLC1 Rho GTPase activating protein)
- DSEL (dermatan sulfate epimerase like)
- ECM2 (extracellular matrix protein 2)
- EDIL3 (EGF like and discoidin domains 3)
- EFEMP1 (EGF-like fibulin extracellular matrix protein 1)
- FAP (fibroblast activation protein alpha)
- FBN1 (fibrillin 1)
- FGF1 (fibroblast growth factor 1)
- FGF14 (fibroblast growth factor 14)
- FGF7 (fibroblast growth factor 7)
- FLRT2 (fibronectin leucine rich transmembrane protein 2)
- GALNT15 (polypeptide N-acetylgalactosaminyltransferase 15)
- GREM1 (gremlin 1, DAN family BMP antagonist)
- HTR2A (5-hydroxytryptamine receptor 2A)
- HTRA1 (HtrA serine peptidase 1)
- IGFBP7 (insulin like growth factor binding protein 7)
- INHBA (inhibin subunit beta A)
- ISLR (immunoglobulin superfamily containing leucine rich repeat)
- ITGA11 (integrin subunit alpha 11)
- ITGBL1 (integrin subunit beta like 1)
- KIAA1755 (KIAA1755)
- LAMA2 (laminin subunit alpha 2)
- LAMA4 (laminin subunit alpha 4)
- LDB2 (LIM domain binding 2)
- LTBP2 (latent transforming growth factor beta binding protein 2)
- MEDAG (mesenteric estrogen dependent adipogenesis)
- MFAP5 (microfibril associated protein 5)
- MRAS (muscle RAS oncogene homolog)
- MSRB3 (methionine sulfoxide reductase B3)
- MYLK (myosin light chain kinase)
- NALCN (sodium leak channel, non-selective)
- NAV3 (neuron navigator 3)
- NEGR1 (neuronal growth regulator 1)
- NNMT (nicotinamide N-methyltransferase)
- NOX4 (NADPH oxidase 4)
- NTM (neurotrimin)
- OMD (osteomodulin)
- PDE1C (phosphodiesterase 1C)
- PDGFRA (platelet derived growth factor receptor alpha)
- PHLDB1 (pleckstrin homology like domain family B member 1)
- PLA2R1 (phospholipase A2 receptor 1)
- PLSCR4 (phospholipid scramblase 4)
- PODN (podocan)
- POSTN (periostin)
- PRELP (proline and arginine rich end leucine rich repeat protein)
- PRKG1 (protein kinase cGMP-dependent 1)
- PRRX1 (paired related homeobox 1)
- PTGIS (prostaglandin I2 synthase)
- RBMS3 (RNA binding motif single stranded interacting protein 3)
- RHOJ (ras homolog family member J)
- RIN2 (Ras and Rab interactor 2)
- RNF217 (ring finger protein 217)
- RUNX1T1 (RUNX1 partner transcriptional co-repressor 1)
- SAMD4A (sterile alpha motif domain containing 4A)
- SFRP4 (secreted frizzled related protein 4)
- SGCD (sarcoglycan delta)
- SGIP1 (SH3GL interacting endocytic adaptor 1)
- SLIT3 (slit guidance ligand 3)
- SLITRK4 (SLIT and NTRK like family member 4)
- SPARC (secreted protein acidic and cysteine rich)
- SPOCK1 (SPARC (osteonectin), cwcv and kazal like domains proteoglycan 1)
- SSPN (sarcospan)
- SYNC (syncoilin, intermediate filament protein)
- SYNPO2 (synaptopodin 2)
- TEK (TEK receptor tyrosine kinase)
- THBS2 (thrombospondin 2)
- THY1 (Thy-1 cell surface antigen)
- TNS1 (tensin 1)
- VGLL3 (vestigial like family member 3)
- ZNF385D (zinc finger protein 385D)
